# Paralysed

Organism: Homo sapiens
Source: Harmonizome dataset DisGeNET Gene-Phenotype Associations
Set type: phenotype
Association: gene-phenotype associations curated from genetic association studies
Measurement: genetic association by data aggregation from genome-wide association and other genetic association studies

Genes (68):
- MATR3 (matrin 3)
- HNRNPA1 (heterogeneous nuclear ribonucleoprotein A1)
- VCP (valosin containing protein)
- TARDBP (TAR DNA binding protein)
- CHCHD10 (coiled-coil-helix-coiled-coil-helix domain containing 10)
- ALOXE3 (arachidonate epidermal lipoxygenase 3)
- CHMP2B (charged multivesicular body protein 2B)
- SLC25A19 (solute carrier family 25 member 19)
- PDCD10 (programmed cell death 10)
- ANXA11 (annexin A11)
- PYGM (glycogen phosphorylase, muscle associated)
- MOG (myelin oligodendrocyte glycoprotein)
- SOD1 (superoxide dismutase 1)
- PON3 (paraoxonase 3)
- APP (amyloid beta precursor protein)
- PPOX (protoporphyrinogen oxidase)
- CLCNKB (chloride voltage-gated channel Kb)
- NEK1 (NIMA related kinase 1)
- EPHA4 (EPH receptor A4)
- PON2 (paraoxonase 2)
- UBQLN2 (ubiquilin 2)
- SIRT1 (sirtuin 1)
- HFE (homeostatic iron regulator)
- C9orf72 (C9orf72-SMCR8 complex subunit)
- TREM2 (triggering receptor expressed on myeloid cells 2)
- DCTN1 (dynactin subunit 1)
- INS (insulin)
- ERBB4 (erb-b2 receptor tyrosine kinase 4)
- CFAP410 (cilia and flagella associated protein 410)
- PRPH (peripherin)
- CNTNAP1 (contactin associated protein 1)
- SLC12A3 (solute carrier family 12 member 3)
- PON1 (paraoxonase 1)
- FIG4 (FIG4 phosphoinositide 5-phosphatase)
- BCHE (butyrylcholinesterase)
- TRPM7 (transient receptor potential cation channel subfamily M member 7)
- UNC45B (unc-45 myosin chaperone B)
- FGFR1 (fibroblast growth factor receptor 1)
- ATP7A (ATPase copper transporting alpha)
- NEFH (neurofilament heavy chain)
- PMP22 (peripheral myelin protein 22)
- SLC2A1 (solute carrier family 2 member 1)
- TAF15 (TATA-box binding protein associated factor 15)
- HK1 (hexokinase 1)
- CCNF (cyclin F)
- ROBO3 (roundabout guidance receptor 3)
- KRAS (KRas proto-oncogene, GTPase)
- POLG (DNA polymerase gamma, catalytic subunit)
- HSPB8 (heat shock protein family B (small) member 8)
- ALOX12B (arachidonate 12-lipoxygenase, 12R type)
- CHRND (cholinergic receptor nicotinic delta subunit)
- OPTN (optineurin)
- GLE1 (GLE1 RNA export mediator)
- HSPB1 (heat shock protein family B (small) member 1)
- GM2A (ganglioside GM2 activator)
- PPARGC1A (PPARG coactivator 1 alpha)
- GLT8D1 (glycosyltransferase 8 domain containing 1)
- CD59 (CD59 molecule (CD59 blood group))
- ANG (angiogenin)
- TBK1 (TANK binding kinase 1)
- VAPB (VAMP associated protein B and C)
- ATXN2 (ataxin 2)
- UNC13A (unc-13 homolog A)
- ALS2 (alsin Rho guanine nucleotide exchange factor ALS2)
- SQSTM1 (sequestosome 1)
- PFN1 (profilin 1)
- FUS (FUS DNA/RNA binding protein)
- DAO (D-amino acid oxidase)

Link: https://www.disgenet.org/browser/0/1/0/C0522224
